Organism: Homo sapiens
Source: Harmonizome dataset COSMIC Cell Line Gene CNV Profiles
Set type: cell line
Association: gene-cell line associations by copy number variation of gene across cell lines
Measurement: copy number variation by microarray

High copy number (9):
- MIR1206 (microRNA 1206)
- MIR1207 (microRNA 1207)
- MIR1205 (microRNA 1205)
- MIR1208 (microRNA 1208)
- LINC02912 (long independently transcribed non-coding RNA 2912)
- CCAT1 (colon cancer associated transcript 1)
- POU5F1B (POU class 5 homeobox 1B)
- MIR1204 (microRNA 1204)
- PVT1 (Pvt1 oncogene)

Low copy number (17):
- CNGA2 (cyclic nucleotide gated channel subunit alpha 2)
- PRRG3 (proline rich and Gla domain 3)
- MAGEA4 (MAGE family member A4)
- GABRE (gamma-aminobutyric acid type A receptor subunit epsilon)
- FATE1 (fetal and adult testis expressed 1)
- MIR452 (microRNA 452)
- STK24 (serine/threonine kinase 24)
- MAGEA5P (MAGE family member A5, pseudogene)
- LOC100533997 (MAGEA10-MAGEA5 readthrough)
- FARP1 (FERM, ARH/RhoGEF and pleckstrin domain protein 1)
- RNU6-57P (RNA, U6 small nuclear 57, pseudogene)
- OR2T34 (olfactory receptor family 2 subfamily T member 34)
- CCSER1 (coiled-coil serine rich protein 1)
- OR2T10 (olfactory receptor family 2 subfamily T member 10)
- CFHR1 (complement factor H related 1)
- CFHR3 (complement factor H related 3)
- ALG1L2 (ALG1 chitobiosyldiphosphodolichol beta-mannosyltransferase like 2)

Set: NCI-H1975
